Transcription factor: RORA (RAR related orphan receptor A)
Species: Homo sapiens
Database: ChEA3 tissue library, urinary
Content: genes co-expressed with the factor in samples of this tissue

Co-expressed genes (300):
AKAP13, CREBRF, SLC12A6, FNIP2, PDE4D, ELMO1, ZEB2, SYNE1, FGD4, KMT2E, PTPRC, MYO9A, SIK3, JAML, CYLD, DOCK10, ITGAL, TNRC6B, PDE3A, ENTPD1, GAB1, TTC39B, IL16, LYST, HIVEP1,
PIK3CG, IL2RA, IKZF1, HMBOX1, TCP11L2, RUFY3, P2RY10, WDR7, SUMO4, AC131263.1, ITPR2, GLIS3, KMT2A, RASGEF1B, WIPF1, PDE4B, LRRK2, LCP2, NFIA, CCDC186, HERC1, NCOA1, PHACTR1, SIK2, GRAP2,
CNOT6L, JMJD1C, TRPM3, CTD-2370N5.3, UTRN, SYNE2, FNIP1, SAMD3, GPRIN3, CPA3, ERN1, SOX6, RAB21, SEMA4D, ATXN7, LMO7, MTRNR2L6, FOXN3, MARF1, MKLN1, SLC16A7, WDFY3, TGFB3, PLXNC1, KANSL1L,
RP11-71C5.2, HOOK3, SASH1, ZNF407, ANKRD44, DMXL1, GALC, CMAHP, RASGRP1, INO80D, NPAP1P4, AOAH, IPCEF1, CLEC2D, PURA, YPEL2, RP11-792A8.3, CMA1, SLA, MAML2, CD96, MTCO1P11, SLAMF1, CYTIP, LRCH1,
CTC-287O8.1, SYNE3, NFIB, CLMN, IL10RA, MPEG1, KCNA3, CYCSP38, AP000925.2, ZBTB20, CCSER2, TRAF3IP3, RP11-14I17.1, IL7R, EP300, SCAPER, ANK3, KDM7A, PRDM2, GJA1P1, TAPT1, SNX20, PIK3R5, BRD10, HBP1,
NFATC2, WDFY4, CDC42SE2, SLCO3A1, CTSG, ATXN1, GPR141, SNX29, KCNN3, TDRD6, MTRNR2L8, FTLP6, LRRC18, SOX5, ABLIM1, ABCA1, CHD9, TENM1, TPM3P1, PIK3AP1, PRG4, SNED1, TRAT1, GAS7, SETBP1,
MLLT10, CD53, ARHGEF6, RP11-3K24.3, HELZ, SIPA1L1, PKHD1, ITGAX, RPS16P5, HIVEP2, TNFSF8, RAPGEF5, KLF3P1, MAGI2, FAM20A, CH17-472G23.4, EPC1, TOGARAM1, PIAS1, TRAJ4, SATB1, ANO3, SOS2, BCL2, QRSL1P3,
NCKAP1L, CTD-2017C7.3, HYCC2, PIK3C2G, ITK, PMP22, ELF1, TRAJ35, SNTB2, IL1R1, ATP5MFP6, DMXL2, RHOH, MXD1, TRAJ16, GAPT, NBEA, RCSD1, RALGAPA1, NCOA2, CD38, VNN2, SNRK, ZNF831, KLRB1,
RPS12P27, AKAP6, NHSL2, SUSD6, SMARCA2, MYCBP2, IL2RG, P2RY8, PDZD2, S1PR3, CPEB4, ASPA, RP11-813P10.1, SDCBPP1, PIAS2, RAB11FIP1P1, ATP8B4, KAT6A, OR5B21, USF3, SAMD5, EDNRB, MEF2C, PRDM1, PRKCH,
CTD-2010I16.1, SYNRG, UBR1, LIPN, FCMR, HSPE1P28, MBNL1, CHD2, MBD5, PNRC1, FGR, PEAK1, DDR2, MEDAG, ATG2B, ARID5B, STAT5A, ASH1L, RBMS3, RP11-589M4.4, MEF2A, NANOGP5, WNK1, SSH2, ZEB1,
GS1-115G20.2, PIK3C3, AC092580.2, SFR1P1, SHROOM4, KMT2C, FBXO25, ARHGAP25, MIA2, RP11-572F4.1, NPHP3, QTMAN, GEM, CTC-527H23.1, OR52T1P, NLRC4, AQP9, LRRTM2, DENND4A, FRMD4B, CD84, TRAJ2, GIMAP2, HIPK2, FNDC3A,
CCR5, TRAJ21, TRBV29OR9-2, SETD2, EXPH5, ADGRG3, CBX3P3, CBLB, ECM2, RPS27P16, MYO1G, AC084290.2, BICRAL, MMP19, RP11-950K24.2, UBR2, STX7, VSTM4, IGKV1-17, TRPM7, EBF1, CTD-2262B20.1, ZNF106, RP13-93L13.1, GPR171
